Organism: Homo sapiens
Source: Harmonizome
Protein-protein interactions from low-throughput or high-throughput studies aggregated by Pathway Commons from the following databases: Reactome, NCI Pathways, PhosphoSite, HumanCyc, HPRD, PANTHER, DIP, BioGRID, IntAct, BIND, Transfac, MiRTarBase, Drugbank, Recon X, Comparative Toxicogenomics Database, and KEGG

## GJB4
gap junction protein, beta 4, 30.3kDa. This gene encodes a transmembrane connexin protein that is a component of gap junctions. Mutations in this gene have been associated with erythrokeratodermia variabilis, progressive symmetric erythrokeratoderma and hearing impairment. [provided by RefSeq, Dec 2009] (NCBI Entrez Gene Database, 127534)
Genes: UBC

## LRRC32
leucine rich repeat containing 32. This gene encodes a type I membrane protein which contains 20 leucine-rich repeats. Alterations in the chromosomal region 11q13-11q14 are involved in several pathologies. [provided by RefSeq, Jul 2008] (NCBI Entrez Gene Database, 2615)
Genes: TGFB1

## CAMKV
CaM kinase-like vesicle-associated.  (NCBI Entrez Gene Database, 79012)
Genes: APP, COPS5, HSP90AA1, HSP90AB1, TCEA2, UBC

## CC2D1B
coiled-coil and C2 domain containing 1B.  (NCBI Entrez Gene Database, 200014)
Genes: KLHL40, NRF1, SPP1, TLN1, UGP2

## DCST1
DC-STAMP domain containing 1. This gene encodes a protein with a domain similar to one found in dendritic cells (PMID:11169400) which play a key role in antigen processing and display for immune responses. Multiple transcript variants encoding different isoforms have been found for this gene. [provided by RefSeq, Sep 2011] (NCBI Entrez Gene Database, 149095)
Genes: CUL4A, NEDD1

## SLC19A2
solute carrier family 19 (thiamine transporter), member 2. This gene encodes the thiamin transporter protein. Mutations in this gene cause thiamin-responsive megaloblastic anemia syndrome (TRMA), which is an autosomal recessive disorder characterized by diabetes mellitus, megaloblastic anemia and sensorineural deafness. [provided by RefSeq, Jul 2008] (NCBI Entrez Gene Database, 10560)
Genes: CERS2, ELAVL1, UBC

## GK5
glycerol kinase 5 (putative).  (NCBI Entrez Gene Database, 256356)
Genes: ELAVL1, UBC

## UTS2R
urotensin 2 receptor.  (NCBI Entrez Gene Database, 2837)
Genes: UTS2, UTS2B

## ZNF224
zinc finger protein 224.  (NCBI Entrez Gene Database, 7767)
Genes: HNF4A, PRMT5, SUMO1, SUMO3, TRIM28

## MYO18B
myosin XVIIIB. The protein encoded by this gene may regulate muscle-specific genes when in the nucleus and may influence intracellular trafficking when in the cytoplasm. The encoded protein functions as a homodimer and may interact with F actin. Mutations in this gene are associated with lung cancer. [provided by RefSeq, Jul 2008] (NCBI Entrez Gene Database, 84700)
Genes: ACTB, CRK, PSMC5, TNKS2, TULP3, UBC

## ITM2A
integral membrane protein 2A. This gene encodes a type II membrane protein that belongs to the ITM2 family. Studies in mouse suggest that it may be involved in osteo- and chondrogenic differentiation. Alternatively spliced transcript variants encoding different isoforms have been found for this gene. [provided by RefSeq, Jan 2010] (NCBI Entrez Gene Database, 9452)
Genes: APP, RNF2, UBC

## ITLN1
intelectin 1 (galactofuranose binding).  (NCBI Entrez Gene Database, 55600)
Genes: LTF

## C17orf75
chromosome 17 open reading frame 75.  (NCBI Entrez Gene Database, 64149)
Genes: UBD

## EBPL
emopamil binding protein-like.  (NCBI Entrez Gene Database, 84650)
Genes: DEPDC1B, EBP

## CSRNP3
cysteine-serine-rich nuclear protein 3.  (NCBI Entrez Gene Database, 80034)
Genes: PPP1CA

## AMZ2
archaelysin family metallopeptidase 2.  (NCBI Entrez Gene Database, 51321)
Genes: NRF1, UBC

## BPHL
biphenyl hydrolase-like (serine hydrolase). This gene encodes a member of the serine protease family of hydrolytic enzymes which contain a serine in their active site. The encoded protein may play a role in activation of the antiviral prodrug valacyclovir. Alternatively spliced transcript variants have been described.[provided by RefSeq, Jan 2009] (NCBI Entrez Gene Database, 670)
Genes: HNF4A, NEDD8, SUMO1, UBC

## TMBIM1
transmembrane BAX inhibitor motif containing 1.  (NCBI Entrez Gene Database, 64114)
Genes: RCHY1, SOCS5, SRPRB, UBC

## KDM5D
lysine (K)-specific demethylase 5D. This gene encodes a protein containing zinc finger domains. A short peptide derived from this protein is a minor histocompatibility antigen which can lead to graft rejection of male donor cells in a female recipient. Alternative splicing results in multiple transcript variants. [provided by RefSeq, Apr 2009] (NCBI Entrez Gene Database, 8284)
Genes: H3C2, H3C15, H3-4, ONECUT1, PCGF6, UBC

## NABP1
nucleic acid binding protein 1. Single-stranded DNA (ssDNA)-binding proteins, such as OBFC2A, are ubiquitous and essential for a variety of DNA metabolic processes, including replication, recombination, and detection and repair of damage (Richard et al., 2008 [PubMed 18449195]).[supplied by OMIM, Jun 2008] (NCBI Entrez Gene Database, 64859)
Genes: ELAVL1, INIP, INTS3, INTS5, UBC

## TIFAB
TRAF-interacting protein with forkhead-associated domain, family member B. TIFAB associates with TIFA (MIM 609028) and inhibits TIFA-mediated activation of NF-kappa-B (NFKB1; MIM 164011) (Matsumura et al., 2004 [PubMed 15047173]).[supplied by OMIM, Mar 2009] (NCBI Entrez Gene Database, 497189)
Genes: TIFA

## AMDHD1
amidohydrolase domain containing 1.  (NCBI Entrez Gene Database, 144193)
Genes: UBC

## ZNF213
zinc finger protein 213. C2H2 zinc finger proteins, such as ZNF213, have bipartite structures in which one domain binds DNA or RNA and the other modulates target gene expression.[supplied by OMIM, Apr 2004] (NCBI Entrez Gene Database, 7760)
Genes: UBC

## PLEKHG4B
pleckstrin homology domain containing, family G (with RhoGef domain) member 4B.  (NCBI Entrez Gene Database, 153478)
Genes: UBC

## RPS6KL1
ribosomal protein S6 kinase-like 1.  (NCBI Entrez Gene Database, 83694)
Genes: HSP90AA1, HSP90AB1

## ZNF143
zinc finger protein 143.  (NCBI Entrez Gene Database, 7702)
Genes: CHD8, POU5F1, UBC

## FJX1
four jointed box 1 (Drosophila). The protein encoded by this gene is the human ortholog of mouse and Drosophila four-jointed gene product. The Drosophila protein is important for growth and differentiation of legs and wings, and for proper development of the eyes. The exact function of this gene in humans is not known. [provided by RefSeq, Jul 2008] (NCBI Entrez Gene Database, 24147)
Genes: DKKL1, PIGN

## HSD17B2
hydroxysteroid (17-beta) dehydrogenase 2.  (NCBI Entrez Gene Database, 3294)
Genes: HNF1A, HNF4A

## SMTNL2
smoothelin-like 2.  (NCBI Entrez Gene Database, 342527)
Genes: APP

## ROPN1
rhophilin associated tail protein 1.  (NCBI Entrez Gene Database, 54763)
Genes: AKAP3, SPA17


Collection: Pathway Commons Protein-Protein Interactions
